Gene set: PMC7695361 F7
Species: Homo sapiens
Database: Enrichr library PFOCR Pathways 2023
Study: PMC7695361
Set type: genes read from a pathway figure of a published paper
Resource: https://pfocr.wikipathways.org/

Genes (24):
- BAMBI (BMP and activin membrane bound inhibitor)
- CCN4 (cellular communication network factor 4)
- CCND2 (cyclin D2)
- CDK4 (cyclin dependent kinase 4)
- CDK6 (cyclin dependent kinase 6)
- E2F1 (E2F transcription factor 1)
- E2F4 (E2F transcription factor 4)
- EGF (epidermal growth factor)
- GADD45B (growth arrest and DNA damage inducible beta)
- HDAC1 (histone deacetylase 1)
- JUN (Jun proto-oncogene, AP-1 transcription factor subunit)
- LRP5 (LDL receptor related protein 5)
- LRP6 (LDL receptor related protein 6)
- MYC (MYC proto-oncogene, bHLH transcription factor)
- NGF (nerve growth factor)
- RBL1 (RB transcriptional corepressor like 1)
- RELA (RELA proto-oncogene, NF-kB subunit)
- SAMD3 (sterile alpha motif domain containing 3)
- SMAD3 (SMAD family member 3)
- SMAD4 (SMAD family member 4)
- TRAF1 (TNF receptor associated factor 1)
- TRAF2 (TNF receptor associated factor 2)
- VCAM1 (vascular cell adhesion molecule 1)
- XIAP (X-linked inhibitor of apoptosis)
